# exocrine system development

Organism: Macaca mulatta
Source: Gene Ontology annotations
Aspect: biological process
Evidence codes: IEA electronic annotation

Progression of the exocrine system over time, from its formation to a mature structure. The exocrine system is a system of hormones and glands, where the glands secrete straight to a target site via ducts or tubes. The human exocrine system includes the salivary glands, sweat glands and many glands of the digestive system.

Genes annotated directly (1):
- RAB26 (RAB26, member RAS oncogene family): involved in, IEA

Further genes annotated to more specific terms (8):
- TGFB2 (transforming growth factor beta 2)
- ASCL3 (achaete-scute family bHLH transcription factor 3)
- TGFB1 (transforming growth factor beta 1)
- IGSF3 (immunoglobulin superfamily member 3)
- TGFB3 (transforming growth factor beta 3)
- NKX3-1 (NK3 homeobox 1)
- FGF10 (fibroblast growth factor 10)
- PTF1A (pancreas associated transcription factor 1a)

Identifier: GO:0035272
Parent terms: is a system development; is a animal gross anatomical part developmental process
Child terms with annotated genes: salivary gland development (6); exocrine pancreas development (1); lacrimal gland development (2)
